Organism: Mus musculus
Source: miEAA, GO Annotations indirect mature

microRNAs (31):
- mmu-miR-101a-3p
- mmu-miR-101b-3p
- mmu-miR-106a-5p
- mmu-miR-107-3p
- mmu-miR-126a-3p
- mmu-miR-129-5p
- mmu-miR-133a-5p
- mmu-miR-138-5p
- mmu-miR-144-3p
- mmu-miR-146a-5p
- mmu-miR-150-5p
- mmu-miR-15a-5p
- mmu-miR-16-5p
- mmu-miR-17-3p
- mmu-miR-17-5p
- mmu-miR-199a-5p
- mmu-miR-20a-5p
- mmu-miR-20b-5p
- mmu-miR-210-3p
- mmu-miR-29b-3p
- mmu-miR-31-5p
- mmu-miR-329-3p
- mmu-miR-340-5p
- mmu-miR-362-3p
- mmu-miR-381-3p
- mmu-miR-466f-3p
- mmu-miR-466i-3p
- mmu-miR-499-5p
- mmu-miR-5101
- mmu-miR-539-3p
- mmu-miR-93-5p

microRNA set: positive regulation of transcription from RNA polymerase II promoter in response to hypoxia (GO:0061419)
